KLB (Homo sapiens): relations recorded in curated interaction databases

KLB interacts with ARHGAP24 (BioGRID) [PMID 36168627]; BMI1 (IntAct) [PMID 34316702]; CCT2 (IntAct/BioGRID) [PMID 30021884]; CD81 (IntAct) [PMID 32900848]; FGF21 (IntAct/HPRD) [PMID 19059246]; FGFR1 (IntAct/BioGRID) [PMID 17623664, 19059246, 22523080, 26272615, 29648978]; FGFR2 (BioGRID) [PMID 17623664]; FGFR3 (BioGRID) [PMID 17623664]; FGFR4 (BioGRID) [PMID 17623664]; KIF20A (BioGRID) [PMID 31586073]; PPIA (IntAct/BioGRID) [PMID 30021884].
KLB is in a complex with FGF19 (CORUM) [PMID 17627937]; FGF21 (CORUM) [PMID 17452648, 22248288]; FGFR1 (CORUM) [PMID 17452648, 22248288]; FGFR4 (CORUM) [PMID 17452648, 17627937].